Transcription factor: ARID3B (AT-rich interaction domain 3B)
Species: Homo sapiens
Database: ChEA3 tissue library, fibroblast
Content: genes co-expressed with the factor in samples of this tissue

Co-expressed genes (300):
GABRB3, VRTN, SALL4, AIF1L, F11R, CECR2, CRIPTO, CCDC88C, CBX2, LIN28B, SALL2, IGF2BP1, MYCN, PHC1, FGFR2, LIN28A, SEPHS1, CAMKV, ADD2, COBL, TRIM71, ESRP1, DENND1C, NKAIN1, TUBB2B,
SYT6, KDF1, KDM2B, JARID2, KCNQ2, SBK1, GLDC, VANGL2, C13orf42, PHF21B, RCC2, TUNAR, CXADR, ZFP42, N4BP3, LCK, RCOR2, SLC7A3, VASH2, CALB1, TMEM125, PRSS45P, SINHCAF, JPH1, CLDN6,
AP1M2, USP44, TRIM24, MAL2, PROM1, CGNL1, SEMA6A, BEND4, PIM2, GRIK5, PLEKHG4B, CACNA1B, HSD11B2, LRRN1, PDZD4, EPHA1, CRIP3, CD24, GRID2, WNK2, CBLC, CORO2A, SORL1, KIF21B, RBM47,
TDRP, CHD7, EPCAM, PRDM14, ZSCAN10, IQGAP2, SPINT1, PHC1P1, EPHX3, SNRPN, TENT5B, RBPMS2, IGDCC3, ZIC2, KCNK5, CDH3, HCN4, TC2N, PRKCQ, HOOK1, UGT3A2, ADGRV1, L1TD1, PALD1, IGSF9B,
NMRK2, PCDH1, AASS, YBX2, IGSF21, CLDN7, RAB11FIP4, RIMS4, ACVR2B, IL17RD, CNMD, PRSS8, SOX13, NANOG, UNC13A, ZIC3, CHST4, TNFRSF8, ENTREP1, GCNT2, TERF1, NASP, FAM169A, RP5-862P8.2, CGN,
PTPRZ1, RNF44, ARFGEF3, HMGB3, TMEM151B, PLA2G3, GALNT17, VWDE, LRATD2, MAP7, NECTIN1, APELA, FHDC1, GPRIN2, TTC9, AFDN, LINGO1, IGLON5, STRBP, PROKR1, P2RY1, STK26, CRABP1, TET1, LLGL2,
CDH1, SMPDL3B, KLKB1, MYO5C, CACNA2D2, LARGE2, NALF2, DSG2, FGFR4, PLCXD1, DNMT3B, KLHL23, FGFBP3, LSR, CNTNAP2, CACNG5, ALPL, ZDHHC22, MBTD1, GRB7, SEMA4D, CUX2, RAB25, CKMT1A, SPTBN2,
NLN, IGF2BP3, NLRP2, PPP1R16B, NBEAL2, WNK3, FHIP1A, POU2F1, PALM3, PRKX, DSC2, RIMS3, CELSR3, PNMA3, SCG3, POLR3G, TAFA4, SMARCC1, PREX2, LHFPL4, KIF26A, MEX3A, NLGN4X, CYP2S1, JPH3,
NKX1-2, FRAT2, ZNF423, CHST9, NR6A1, ANO9, BNIP3P9, PODXL, WSCD1, DUSP16, FNBP1L, GPC4, HTR7, PDE7A, CDK18, CARD11, PRSS50, COL26A1, ADCY2, PROKR2, KLHDC7A, PAICS, MDN1, ESRP2, KDR,
KDM1A, CKMT1B, LRRC61, PAIP2B, RASL11B, SLC16A1, JADE1, PSIP1, ABHD12B, COL9A3, KDM6A, PTPN6, HAS3, RTP1, NUP210, PAK1, CCNB1IP1, TJP3, TESMIN, LRRC8B, EPB41, ARHGAP4, CTSV, HSP90AB1, RP11-547M24.1,
PLEKHH1, PRKCG, GRK3, INPP5F, HIC2, IGSF9, FZD3, ADGRG5, ZNF724, FABP6, GLT1D1, CAMSAP3, FOXD3, FBN3, ZNF525, ST6GAL1, RP11-255H23.2, PLCH1, GPC2, HTR2C, FXYD6, SYT2, GABRQ, EMX1, TCF15,
ARHGEF16, DCAF12L1, DGKK, PRR36, ADCY1, CDC42BPG, XKR7, BCL9, FAM220CP, BEND3, NELL2, EPB41L4B, KCNG3, HLA-DPB2, TOX3, TICRR, ACTN3, LRRK1, STK35, PHLPP1, TTLL4, B3GALT5, KIRREL2, CRYBG2, SALL3
